CAL-62
Homo sapiens, Harmonizome dataset COSMIC Cell Line Gene CNV Profiles

Set type: cell line
Association: gene-cell line associations by copy number variation of gene across cell lines
Measurement: copy number variation by microarray

Low copy number (4):
MIR5007 DIAPH2 MACROD2 LOC649352
